Organism: Homo sapiens
Source: KEA3, STRING library
Content: functional partners from STRING

Associated proteins (479):
A1BG-AS1, ABCF3, ACO2, AGBL5, AIMP2, AKT1, AKT2, AP1M1, AP1S1, AP1S2, AP3B1, AP3M1, AP3M2, AP5Z1, APH1A, APH1B, APOLD1, ARHGAP10, ARHGAP44, ARHGEF1, ARL4A, ASB14, ASB18, ASIC4, ATAD3A,
ATF3, ATF4, ATF5, ATOX1, ATP5MC3, ATP5PD, ATP5PO, ATP7A, AURKA, AURKB, AURKC, BBX, BCAS3, BCL2L1, BCL2L11, BCL7C, BCL9L, BCOR, BHLHE41, BIN1, BLK, BRD2, BRPF1, BTBD2, BTG1,
CABLES1, CABP2, CABP4, CACNA2D3, CACNG6, CALML3, CAMK2N2, CAPN15, CAPRIN1, CASKIN2, CASP9, CASZ1, CAVIN1, CCND1, CCNG2, CCNI, CCNJ, CD40, CD55, CD80, CD86, CDK1, CDK16, CDK17, CDK18,
CDK2, CDK2AP2, CDK3, CDK4, CDK5, CDK6, CDK8, CDK9, CDO1, CEBPB, CEBPG, CELF1, CELF2, CHP1, CISH, CLK1, CLK3, CNOT12, COLEC10, COX7A2, CPAP, CSF1R, CSK, CSNK1D, CSNK1G2,
CSTF2, CTDSP1, CTDSP2, CTDSPL, CTSH, CTSS, CUL2, CYFIP1, DAPK3, DAXX, DCC, DDIT3, DDX51, DDX55, DENND2A, DMAC2L, DMBX1, DNM1L, DOC2B, DRAP1, DUS1L, DUSP1, DUSP12, DUSP2, DVL1,
DVL2, DVL3, DXO, DYNC1H1, DYNLL2, DYNLRB1, DYNLRB2, EEF1D, EEF2K, EGF, EGFL6, EGFR, EGR1, EIF3L, EIF3M, EIF4A1, EIF4A2, EIF4E, EIF4E1B, EIF4E2, EIF4E3, EIF4EBP1, EIF4EBP2, EIF4G1, EIF4G2,
ELK4, ENTHD1, EPN1, EPN2, EPN3, ERBB2, ESR1, ESR2, FBP2, FCAR, FGF12, FMR1NB, FOS, FPGS, FRMD6, FUBP3, FURIN, FYN, GAB2, GAPDH, GHDC, GNPTG, GOLM2, GOSR2, GPR160,
GPR88, GRB2, GRK5, GRK6, GSTM3, GUCA2B, GUCY2F, H1-10, HACD1, HAUS5, HCK, HCN3, HNRNPA1, HNRNPA2B1, HNRNPDL, HNRNPH1, HNRNPH2, HNRNPLL, HOXB3, HRAS, HSDL2, HSF1, HSF2, HSPA1A, HSPA1B,
IER2, IGF1R, IL22RA1, INF2, INS, INSR, IPO7, IRAK4, ITCH, JAG1, JAG2, JSRP1, JUN, JUNB, KHDRBS1, KHSRP, KIF1A, KIF1C, KIF5C, KLF16, KLF2, KLF6, KRAS, LACTB2, LAMB2,
LCK, LIMD1, LIMS2, LNPK, LRP3, LRRK2, LTBP4, MAF1, MANEA, MANEAL, MAP1B, MAP1S, MAP2K1, MAP2K2, MAP2K3, MAP2K6, MAP2K7, MAP3K6, MAP3K8, MAP3K9, MAPK1, MAPK10, MAPK11, MAPK12, MAPK13,
MAPK14, MAPK15, MAPK3, MAPK4, MAPK6, MAPK7, MAPK8, MAPK9, MAPKAP1, MAPKAPK2, MAPKAPK3, MBNL1, MCCC2, MCF2L, MCL1, MED21, MED25, MED30, MEF2A, MEF2D, METRN, MIB1, MIDEAS, MINPP1, MKNK1,
MOS, MRRF, MST1, MST1R, MTDH, MTOR, MYC, MYO18A, MYO18B, NCOR2, NDUFB11, NEK2, NEK4, NEK6, NEK7, NFKB2, NFKBIB, NFKBIL1, NIBAN1, NIBAN2, NIM1K, NLK, NOLC1, NOTCH1, NOTCH2,
NOTCH2NLA, NRAS, NRBP1, NSUN7, NTN1, NUAK1, NUP153, NUP54, NXT2, OCIAD2, OTULINL, OXSR1, P4HB, PAFAH2, PAK4, PALM3, PATZ1, PAWR, PDCD2, PDIK1L, PDK3, PER3, PHKG1, PHKG2, PI4KB,
PID1, PIK3R3, PIM1, PIM2, PIM3, PIR, PISD, PKDCC, PKM, PKMYT1, PLA2G12B, PLCG2, PLEC, PLEKHM1, PLPP2, PLS1, PNPLA2, PNRC2, POF1B, POMZP3, PPP1CA, PPP1R15A, PPP2CB, PRKAA1, PRKACA,
PRKACG, PRKAR1A, PRKX, PSKH1, PTBP1, PTGS1, PTGS2, PTPMT1, PTPN5, RAB4B, RAI1, RAP1A, RASA2, RASGRP1, RASSF7, RBFOX2, RBM17, RBM23, RBM4, RBM5, RBX1, RGL3, RGS14, RHEB, RHEBL1,
RICTOR, RIOK1, RIOK3, RNPC3, RPL22, RPL22L1, RPS6KA1, RPS6KA4, RPS6KB1, RPS6KB2, RRAS, RRAS2, SCAF11, SCRN3, SDC2, SF1, SGK2, SIN3A, SIRT3, SLC16A9, SLC2A1, SLC43A2, SLF1, SMN1, SMN2,
SMYD1, SOCS1, SPAG9, SPR, SQSTM1, SRC, SREBF1, SRPK1, SRPK2, SRPK3, SRSF1, SRSF2, SRSF3, SRSF4, SRSF5, SRSF6, SRSF7, SRSF9, STAG2, STK11IP, STK17B, STK24, STK25, STK3, STK31,
STK32A, STK32B, STK4, STRADB, STX10, STXBP5, SUN2, SYTL1, SZRD1, TAF9, TC2N, TEN1, TEN1-CDK3, TESC, TGFBR2, TICAM1, TINAGL1, TM6SF1, TMED1, TMEM45A, TMX1, TNIP2, TNK1, TNK2, TNS2,
TONSL, TOPBP1, TP53, TRAF2, TRIB1, TSC2, TSSK1B, U2AF1, UBALD1, UBE2D1, UBE2H, UBTF, ULK3, USB1, USP5, VBP1, VCL, VDAC3, VHL, WBP4, WDR13, WDR5B, WWP2, XYLT2, ZBTB7A,
ZMIZ1, ZMIZ2, ZNF189, ZNF526

Kinase: MKNK2 (MAPK interacting serine/threonine kinase 2)
